Organism: Homo sapiens
Source: Enrichr library Enrichr Submissions TF-Gene Coocurrence
Set type: genes that most often occur with a transcription factor in gene lists submitted by users
Resource: http://amp.pharm.mssm.edu/Enrichr

Genes (299):
ACIN1, ACTB, ACTG1, ADM, AHNAK, AKAP13, ANXA2, ARHGEF2, ARID1A, ARID5B, ARRDC3, ATF3, ATF4, ATP2A2, ATXN2L, AURKB, BAG3, BCL2L1, BCL6, BCLAF1, BHLHE40, BRD2, BTG1, BTG2, CALR,
CCN1, CCN2, CCND1, CCNL1, CD44, CDC20, CDKN1A, CEBPB, CELSR1, CFL1, CHD2, CHD4, CIRBP, CITED2, CLTC, CLU, COLEC11, CPEB4, CREBBP, CSRNP1, CTDSP2, CXCL10, DDIT3, DDIT4, DDR2,
DDX17, DDX21, DDX3X, DDX5, DHX8, DHX9, DIDO1, DLC1, DNAJA1, DNAJB1, DNPEP, DPYSL2, DUSP1, DUSP4, DUSP5, DUSP6, DYNC1H1, EEF2, EGR1, EGR2, EHD1, EIF1, EIF4A2, EIF4G1, EIF4G2,
EIF5, ENO1, EP300, EPRS1, ERRFI1, ETS2, FANCA, FASN, FEM1C, FLNA, FLNB, FN1, FOS, FOSB, FOSL1, FOSL2, FOXO3, FUBP1, FUS, GADD45A, GADD45B, GAPDH, GDF15, GPI, GTPBP4,
H1-2, H2AX, HBEGF, HES1, HEXIM1, HHAT, HMGA1, HMOX1, HNRNPA1, HNRNPA2B1, HNRNPDL, HNRNPH1, HNRNPK, HNRNPL, HNRNPM, HNRNPU, HOOK1, HOOK2, HSP90AA1, HSP90AB1, HSP90B1, HSPA1A, HSPA1B, HSPA5, HSPA8,
HSPA9, HSPB1, HSPH1, ID1, ID2, ID3, IER2, IER3, IER5, IFRD1, IGF1R, ILF3, INSIG1, INTS6, IRF1, IRF2BP2, IRS2, ITM2C, IVNS1ABP, JARID2, JUN, JUNB, JUND, JUP, KDM6B,
KHSRP, KLF10, KLF4, KLF6, KLF9, KPNA2, LARP1, LDHA, LDLR, LMNA, LMNB1, LRIG1, LRRFIP1, LUC7L3, MAFF, MARCKS, MARCKSL1, MAT2A, MCL1, MDC1, MEF2D, MEPCE, MIDN, MKI67, MLF2,
MRPS12, MRPS7, MRTFA, MT2A, MYC, MYH9, NABP1, NAMPT, NCOA3, NCOR2, NDRG1, NEDD9, NFIL3, NFKBIA, NFKBIZ, NOP56, NR4A1, NR4A2, NR4A3, NUCLEOLIN, NUFIP2, NXF1, PCBP1, PCF11, PDPK1,
PER1, PFKFB3, PHLDA1, PIGU, PIK3R1, PIM1, PKM, PKN1, PLEC, PLK1, PLK2, PMAIP1, PNN, POLR1B, POLR1G, POLR2A, PPP1R15A, PRG2, PRKCSH, PRNP, PRRC2A, PRRC2C, PTBP1, PTP4A1, PXDN,
RBBP6, RBM14, RBM25, RBM39, RGS2, RHOB, RRM2, SAFB, SAT1, SERPINE1, SERTAD1, SF1, SFPQ, SGK1, SIK1, SLC1A5, SLC20A1, SLC2A1, SLC2A3, SLC38A2, SLC3A2, SLC7A5, SMIM29, SOCS3, SON,
SPEN, SPTAN1, SPTBN1, SQSTM1, SRCAP, SRRM2, SRRT, SRSF1, SRSF2, SRSF3, SRSF7, STAT1, STAT3, TFRC, TGIF1, THBS1, THRAP3, TLE3, TNFAIP3, TNFRSF12A, TOB1, TOP1, TOP2A, TPM1, TPR,
TRA2B, TRAF3, TRIB1, TRIM28, TRRAP, TUBA1C, TUBB, TUBB4B, TXNIP, UBAP2L, UBC, UBTF, USP36, VEGFA, VIM, WEE1, WNK1, YWHAZ, ZC3H4, ZFP36, ZFP36L1, ZFP36L2, ZMYND8, ZYX

Set: PPP1R10
